Cell type: Brush cell (Tuft cell), Thymus
Species: Mus musculus
Database: CellMarker 2.0
Cell Ontology: CL:0002204
Papers: Diversity in medullary thymic epithelial cells controls the activity and availability of iNKT cells. Nature communications 2020 (PMID 32366944)
Tissue: Thymus
Condition: normal

Marker genes (3):
- Dclk1 (doublecortin-like kinase 1): experiment (PMID 32366944)
- Pou2f3 (POU domain, class 2, transcription factor 3): experiment (PMID 32366944)
- Trpm5 (transient receptor potential cation channel, subfamily M, member 5): experiment (PMID 32366944)
